peptide-methionine (R)-S-oxide reductase activity
Arabidopsis thaliana, Gene Ontology annotations

Catalysis of the reaction: L-methionyl-[protein] + [thioredoxin]-disulfide + H2O = L-methionyl-(R)-S-oxide-[protein] + [thioredoxin]-dithiol.

Identifier: GO:0033743
Synonyms: protein-methionine-R-oxide reductase activity
Parent terms: is a oxidoreductase activity, acting on a sulfur group of donors, disulfide as acceptor; is a catalytic activity, acting on a protein
Aspect: molecular function
Evidence codes: EXP inferred from experiment; IBA biological aspect of ancestor; IDA direct assay; IEA electronic annotation

Genes annotated directly (2):
- MSRB1 (methionine sulfoxide reductase B 1): enables, IDA PMID:15923321; EXP PMID:17761174; IDA PMID:19457862; IEA; 1 more
- MSRB2 (methionine sulfoxide reductase B 2): enables, IDA PMID:15923321; EXP PMID:17761174; IDA PMID:19457862; IEA; 1 more

Genes annotated directly: enables, IEA; IBA (7):
- MSRB6 (methionine sulfoxide reductase B6)
- MSRB8 (methionine sulfoxide reductase B8)
- MSRB4 (methionine sulfoxide reductase B4)
- MSRB3 (methionine sulfoxide reductase B3)
- MSRB5 (methionine sulfoxide reductase B5)
- MSRB7 (methionine sulfoxide reductase B7)
- MSRB9 (methionine sulfoxide reductase B9)
